GO0006978 dna damage response signal transduction by p53 class mediator resulting in transcription of p21 class mediator
Mus musculus, miEAA, miRWalk GO mature

microRNAs (2):
- mmu-miR-203-3p
- mmu-miR-92a-3p
